mesodermal cell fate specification (GO:0007501)
Homo sapiens, miEAA, GO Annotations indirect mature

microRNAs (54):
hsa-miR-5692c hsa-miR-369-3p hsa-miR-410-3p hsa-miR-656-3p hsa-miR-20a-3p hsa-miR-1207-5p hsa-miR-4488 hsa-miR-7106-5p hsa-miR-8063 hsa-miR-181b-5p hsa-miR-1277-5p hsa-miR-484 hsa-miR-1237-5p hsa-miR-448 hsa-miR-4649-5p hsa-miR-4697-5p hsa-miR-205-5p hsa-miR-4688 hsa-miR-5584-5p hsa-miR-3184-5p hsa-miR-6868-3p hsa-miR-570-3p hsa-miR-374b-5p hsa-miR-5692b hsa-miR-4270
hsa-miR-4739 hsa-miR-4763-3p hsa-miR-423-5p hsa-miR-4441 hsa-miR-6775-5p hsa-miR-30a-5p hsa-miR-335-5p hsa-miR-6721-5p hsa-miR-3127-5p hsa-miR-1285-5p hsa-miR-1321 hsa-miR-744-5p hsa-miR-30d-5p hsa-miR-486-3p hsa-miR-6743-5p hsa-miR-190a-3p hsa-miR-6729-5p hsa-miR-6805-5p hsa-miR-211-3p hsa-miR-5011-5p hsa-miR-5090 hsa-miR-4756-5p hsa-miR-6754-5p hsa-miR-766-5p hsa-miR-374a-5p
hsa-miR-769-3p hsa-miR-3148 hsa-miR-1468-3p hsa-miR-2277-5p
